Organism: Xenopus laevis
Source: Alliance of Genome Resources disease annotations
Evidence codes: IEA electronic annotation

Associated genes (3):
- gnptg.L (N-acetylglucosamine-1-phosphate transferase subunit gamma L homeolog): implicated via orthology, IEA based on GNPTG (Hsa)
- mcoln1.L (mucolipin TRP cation channel 1 L homeolog): implicated via orthology, IEA based on MCOLN1 (Hsa)
- mcoln1.S (mucolipin TRP cation channel 1 S homeolog): implicated via orthology, IEA based on MCOLN1 (Hsa)

Further genes annotated to more specific terms (4):
- myo5b.S (myosin VB S homeolog)
- gnptab.L (N-acetylglucosamine-1-phosphate transferase subunits alpha and beta L homeolog)
- gnptab.S (N-acetylglucosamine-1-phosphate transferase subunits alpha and beta S homeolog)
- myo5b.L (myosin VB L homeolog)

Disease: glycoproteinosis
A mucolipidosis that is characterized by a deficiency of the enzyme alpha-N -acetyl neuraminidase (sialidase).
Identifier: DOID:3343
Synonyms: cherry red spot myoclonus syndrome; ganglioside sialidase deficiency disease; mucolipidosis type III; pseudo-Hurler disease; pseudo-Hurler diseases; Pseudo Hurler Polydystrophy
Parent terms: is a mucolipidosis; is a carbohydrate metabolic disorder; is a Metabolic Bone Diseases; is a Lysosomal Storage Diseases, Nervous System
Child terms with annotated genes: microvillus inclusion disease (2); mucolipidosis II alpha/beta (2); mucolipidosis III alpha/beta (2); mucolipidosis III gamma (1)
